Set: Chronic leukemia (category)
Species: Homo sapiens
Database: Enrichr library DisGeNET
Set type: genes associated with a disease
Resource: https://www.disgenet.org

Genes (36):
- PSMB6 (proteasome 20S subunit beta 6)
- TNF (tumor necrosis factor)
- CCND1 (cyclin D1)
- JAK2 (Janus kinase 2)
- PAFAH1B1 (platelet activating factor acetylhydrolase 1b regulatory subunit 1)
- SEMG1 (semenogelin 1)
- CNTNAP1 (contactin associated protein 1)
- TCL1A (TCL1 family AKT coactivator A)
- TCL1B (TCL1 family AKT coactivator B)
- BCR (BCR activator of RhoGEF and GTPase)
- ABCC1 (ATP binding cassette subfamily C member 1 (ABCC1 blood group))
- YY1 (YY1 transcription factor)
- IL10 (interleukin 10)
- TRG (T cell receptor gamma locus)
- ATM (ATM serine/threonine kinase)
- ABL1 (ABL proto-oncogene 1, non-receptor tyrosine kinase)
- SF3B1 (splicing factor 3b subunit 1)
- TBC1D9 (TBC1 domain family member 9)
- CYP3A5 (cytochrome P450 family 3 subfamily A member 5)
- CDKN2A (cyclin dependent kinase inhibitor 2A)
- HMMR (hyaluronan mediated motility receptor)
- GLB1 (galactosidase beta 1)
- IRF5 (interferon regulatory factor 5)
- ABCB4 (ATP binding cassette subfamily B member 4)
- TET2 (tet methylcytosine dioxygenase 2)
- CCNA2 (cyclin A2)
- DLL1 (delta like canonical Notch ligand 1)
- MIR34A (microRNA 34a)
- BCL2 (BCL2 apoptosis regulator)
- YWHAE (tyrosine 3-monooxygenase/tryptophan 5-monooxygenase activation protein epsilon)
- WLS (Wnt ligand secretion mediator)
- ABCB1 (ATP binding cassette subfamily B member 1)
- MARCKSL1 (MARCKS like 1)
- PRAME (PRAME nuclear receptor transcriptional regulator)
- SRC (SRC proto-oncogene, non-receptor tyrosine kinase)
- NTRK3 (neurotrophic receptor tyrosine kinase 3)
